Disease: glomus tumor
Species: Drosophila melanogaster
Database: Alliance of Genome Resources disease annotations
Description: A hemangiopericytic tumor that is a mesenchymal neoplasm composed of cells that closely resemble the modified smooth muscle cells of the normal glomus body.
Identifier: DOID:2431
Synonyms: Glomangioma; Glomangiomas; glomus neoplasm; Glomus Tumors; glomus tumour
Parent terms: is a hemangiopericytic tumor; is a Vascular Tissue Neoplasms
Child terms with annotated genes: glomangioma (1)
Evidence codes: IEA electronic annotation

Associated genes (1):
- CG30496 (uncharacterized protein): implicated via orthology, IEA based on GLMN (Hsa)
